Organism: Homo sapiens
Source: ChEA3 tissue library, adipose
Content: genes co-expressed with the factor in samples of this tissue

Co-expressed genes (300):
PEAK1, VPS13B, BPTF, ERC1, MBD5, RPAP2, PATE4, NOPCHAP1, KMT2A, CNOT4, SPDYE16, RP11-274B21.1, KIAA1328, CREBBP, CYP3A5, SFT2D2, RUNX1T1, CLASP1, CCDC30, MIPOL1, ATXN2, MTRFR, C4BPB, FBXL20, CCDC122,
AC008072.1, PRDM2, ABI2, ALMS1, ZNF609, EP300, ZNF713, SPINK9, ALG11, NBPF9, BOD1L1, FAM228B, PDE6A, PGM5P2, ATP10B, FRK, RASEF, NCOA6, KAT6B, PRRC2C, DPY19L2P2, ANKRD36B, YLPM1, RP11-455G16.1, TCAF2,
HYPK, LINC02898, NEDD4, BLOC1S6, XRCC2, EYS, ANKRD36BP2, ZNF670-ZNF695, HTN1, CFAP251, ZNF660, TEX9, SCAF4, CYB5R5, MTCL2, GADL1, ACSM2A, C2CD3, PPP5D1P, MPV17L, KMT2C, ADAMTSL3, TTC34, BRD10, C2orf81,
FAM241A, UGT1A1, GLB1L3, USF3, RDH16, INTU, TMEM45A, PHF3, FAM193A, HTN3, FBXL18, AL023806.1, UNC80, MYCBP2, BCAS4, ZNF407, GOLGB1, TBC1D32, AAK1, OLA1P3, CTCFL, ATXN3, ASB3, KANSL1, KIAA2012,
ASH1L, CDC42BPA, GATAD2B, RP11-124L9.2, WDPCP, BDP1, MYLK3, ADGRF1, CPLANE1, RP11-386I23.1, FAM227A, FUT2, TBC1D8B, BAZ2B, MCF2L2, CBX5, ARHGEF9, KYNU, HELZ, SLC27A5, ATP9B, KPNA5, INO80C, RSF1, POTEC,
RP11-58E21.1, AKR1B15, HIVEP1, ZNF8, SHPRH, KIF6, RP1-76C18.1, RNFT2, ZFP42, NHSL2, CNKSR3, CCDC144A, OR7D2, PCDHGA6, HELB, ZNF814, FTO, ADGRD2, CCDC125, MORC4, PCDHB11, RP11-10O17.1, ZC3H11D, ZNF471, FSIP2,
TMEM236, TMEM106A, GPR82, ZKSCAN3, ZNF665, HTRA4, ANXA13, TPH2, SPEN, RILPL1, NWD1, SLFN12L, PROSER3, ASTN2, AC073333.1, SLC6A20, DENND2C, STK33, PCDHGA8, TUT4, RP11-188C12.2, LIN28A, PTPN14, TNFRSF9, SULT1B1,
REL, ZNF585B, ZNF91, AC090094.1, RBM28, DCDC1, FBXL2, CCDC171, ANKRD17, NPAP1, ANKRD20A19P, ZNF562, UTRN, SLC60A2, SLC35E3, RP11-162G10.1, RP11-169L17.3, NF1, RP11-536C10.3, C12orf60, GALR1, DNAH7, EPPIN, SEC14L6, IYD,
GYG2P1, NIPBL, NFX1, USP8, CDH8, PCDHA4, CCDC90B, NCMAP, KCNJ6, RP5-1000K24.2, HECTD4, STK3, ACKR2, AKAP9, HYKK, RP11-44D5.1, HUNK, ERVW-1, CDK12, AGO3, PCDHB13, AC141586.5, LPP, HIPK2, KLF3P1,
ORC4, SPIRE2, QSER1, SHISA9, WDR72, CEACAM8, NOS1, ZNF264, ALOX12P2, KCNV1, CHP2, PCNT, NFIA, NRDE2, PEX26, PCM1, ABCC9, RPL21P135, FBXO15, SRCAP, PRDM7, ACBD7, LRRFIP1P1, CCDC169, ZNF445,
TJP1, MAML2, C12orf76, CSMD3, PSG2, ACSM2B, CLIP1, EFCAB6, ZNF782, UBN2, WTIP, KMT2E, RP11-648O15.1, RP11-15J10.8, RP11-9J18.1, DIP2C-AS1, LDHAL6CP, RP11-325O24.5, NOTCH2NLA, RPS6KA5, CEP89, RP11-454F8.2, CYB5R4, LRRC57, OFD1P17,
MAB21L3, CA5A, DLEU1, AL023875.1, RP11-526A4.1, RP11-153M7.3, CHD6, ANKLE1, ZNF519, SPTLC3, ZNF470, CFAP74, ZNF844, RLIMP1, ODF2L, GIGYF2, BCAS3, TCF23, FGF13, TMEM212, WNK1, UTS2B, TSEN2, PXYLP1, TET1

Transcription factor: ZFHX4 (zinc finger homeobox 4)
